# S-adenosylmethionine metabolic process

Organism: Drosophila melanogaster
Source: Gene Ontology annotations
Aspect: biological process
Evidence codes: IBA biological aspect of ancestor; IEA electronic annotation

The chemical reactions and pathways involving S-adenosylmethionine, S-(5'-adenosyl)-L-methionine, an important intermediate in one-carbon metabolism.

Genes annotated directly (1):
- Gnmt (Glycine N-methyltransferase): involved in, IBA

Genes annotated directly: involved in, IEA (4):
- Coq5 (Coenzyme Q5)
- Icmt (Isoprenylcysteine carboxyl methyltransferase)
- gpp (grappa)
- Set8 (SET domain containing 8)

Further genes annotated to more specific terms (13):
- Adi1 (Acireductone dioxygenase 1)
- Ahcy (Adenosylhomocysteinase)
- AhcyL1 (Adenosylhomocysteinase like 1)
- AhcyL2 (Adenosylhomocysteinase like 2)
- Bhmt (Betaine-homocysteine S-methyltransferase)
- CG11134 (uncharacterized protein)
- CG11334 (uncharacterized protein)
- CG31115 (uncharacterized protein)
- Dark (Death-associated APAF1-related killer)
- Enoph (Enolase-phosphatase)
- Mtap (Methylthioadenosine phosphorylase)
- Sam-S (S-adenosylmethionine Synthetase)
- Sardh (Sarcosine dehydrogenase)

Identifier: GO:0046500
Synonyms: S-adenosyl methionine metabolic process; S-adenosyl methionine metabolism; S-adenosylmethionine metabolism; SAM metabolic process
Parent terms: is a sulfur compound metabolic process
Child terms with annotated genes: S-adenosylmethionine biosynthetic process (1); L-methionine cycle (14); S-adenosylmethionine catabolic process (1)
